Organism: Homo sapiens
Source: miEAA, GO Annotations indirect mature

microRNAs (8):
- hsa-miR-138-1-3p
- hsa-miR-155-5p
- hsa-miR-2276-3p
- hsa-miR-3161
- hsa-miR-3682-5p
- hsa-miR-4772-3p
- hsa-miR-544a
- hsa-miR-580-5p

microRNA set: protein-disulfide reductase (glutathione) activity (GO:0019153)
